positive regulation of vacuole organization
Sus scrofa, Gene Ontology annotations

Any process that activates or increases the frequency, rate or extent of a process involved in the formation, arrangement of constituent parts, or disassembly of a vacuole.

Identifier: GO:0044090
Synonyms: positive regulation of vacuole organisation
Parent terms: is a positive regulation of organelle organization; is a regulation of vacuole organization
Regulates: positively regulates vacuole organization
Child terms with annotated genes: positive regulation of lysosome organization (2); positive regulation of autophagosome assembly (20)
Aspect: biological process
Evidence codes: IBA biological aspect of ancestor; IEA electronic annotation

Genes annotated directly (1):
- ELAPOR1 (endosome-lysosome associated apoptosis and autophagy regulator 1): involved in, IBA; IEA

Further genes annotated to more specific terms (21):
- USP33 (ubiquitin specific peptidase 33)
- TRIM32 (tripartite motif containing 32)
- PPP3CB (protein phosphatase 3 catalytic subunit beta)
- RAB3GAP1 (RAB3 GTPase activating protein catalytic subunit 1)
- RALB (RAS like proto-oncogene B)
- SNX7 (sorting nexin 7)
- ATM (ATM serine/threonine kinase)
- STING1 (stimulator of interferon response cGAMP interactor 1)
- PIP4K2A (phosphatidylinositol-5-phosphate 4-kinase type 2 alpha)
- CHEK2 (checkpoint kinase 2)
- RAB3GAP2 (RAB3 GTPase activating non-catalytic protein subunit 2)
- SNX30 (sorting nexin family member 30)
- PIP4K2C (phosphatidylinositol-5-phosphate 4-kinase type 2 gamma)
- ATG2A (autophagy related 2A)
- WDR45 (WD repeat domain 45)
- SNX4 (sorting nexin 4)
- WIPI1 (WD repeat domain, phosphoinositide interacting 1)
- PIP4K2B (phosphatidylinositol-5-phosphate 4-kinase type 2 beta)
- SNX18 (sorting nexin 18)
- SH3GLB1 (SH3 domain containing GRB2 like, endophilin B1)
- LRSAM1 (leucine rich repeat and sterile alpha motif containing 1)
